decreased follicular b cell number
Mus musculus (genes given as human orthologs), Harmonizome dataset MPO Gene-Phenotype Associations

reduced number of resting mature B cells with distinct phenotypic characteristics (CD23-positive, CD21-positive) found typically in the B cell follicle region of the spleen and lymph nodes (Mammalian Phenotype Ontology, MP_0008174)

Link: http://www.informatics.jax.org/searches/Phat.cgi?id=MP:0008174
Set type: phenotype
Association: gene-phenotype associations from phenotyping studies of knockout mice
Measurement: association by various assays depending on phenotype

Genes (37):
- APOE (apolipoprotein E)
- CD72 (CD72 molecule)
- PLCG2 (phospholipase C gamma 2)
- CD5 (CD5 molecule)
- IRF8 (interferon regulatory factor 8)
- TLR7 (toll like receptor 7)
- BLNK (B cell linker)
- PTPN22 (protein tyrosine phosphatase non-receptor type 22)
- TNFSF13B (TNF superfamily member 13b)
- PTPRC (protein tyrosine phosphatase receptor type C)
- ARHGEF1 (Rho guanine nucleotide exchange factor 1)
- SPNS2 (SPNS lysolipid transporter 2, sphingosine-1-phosphate)
- TLR8 (toll like receptor 8)
- SIAE (sialic acid acetylesterase)
- PIK3AP1 (phosphoinositide-3-kinase adaptor protein 1)
- RRAS2 (RAS related 2)
- BCL3 (BCL3 transcription coactivator)
- PGM3 (phosphoglucomutase 3)
- SFN (stratifin)
- BCL10 (BCL10 immune signaling adaptor)
- BMAL1 (basic helix-loop-helix ARNT like 1)
- IGHM (immunoglobulin heavy constant mu)
- NFKB2 (nuclear factor kappa B subunit 2)
- SIGLEC1 (sialic acid binding Ig like lectin 1)
- BIRC3 (baculoviral IAP repeat containing 3)
- AIRE (autoimmune regulator)
- BTK (Bruton tyrosine kinase)
- SPPL2A (signal peptide peptidase like 2A)
- KLHL6 (kelch like family member 6)
- MTOR (mechanistic target of rapamycin kinase)
- CR2 (complement C3d receptor 2)
- ATP11C (ATPase phospholipid transporting 11C (ATP11C blood group))
- LYN (LYN proto-oncogene, Src family tyrosine kinase)
- PTPN2 (protein tyrosine phosphatase non-receptor type 2)
- FLI1 (Fli-1 proto-oncogene, ETS transcription factor)
- NFKBIA (NFKB inhibitor alpha)
- ZBTB1 (zinc finger and BTB domain containing 1)
